# Gleevec (Imatinib)

Organism: Homo sapiens
Source: DSigDB
Evidence: kinase inhibitor profiling, MRC panel

Targets (1):
- LCK (LCK proto-oncogene, Src family tyrosine kinase): 7.0% of control activity at 10.00uM
